Relations of Homo sapiens UCHL3 in MSigDB transcription factor motif sets, through Pathway Commons

UCHL3 has its expression controlled by EGR1; EGR4; FOXJ2; JUN; LEF1; NRF1; TCF3; ZIC1.